miR-362-5p
Mus musculus, TargetScan Mouse

Method: predicted from conserved seed matches in 3' UTRs; 8mer sites are usually the strongest, then 7mer-m8 and 7mer-A1

Predicted targets whose best site is 7mer-1a (26):
- Acadsb (acyl-Coenzyme A dehydrogenase, short/branched chain)
- Kif1c (kinesin family member 1C)
- Gdf6 (growth differentiation factor 6)
- Top1 (topoisomerase (DNA) I)
- Atxn1l (ataxin 1-like)
- Ppp6r3 (protein phosphatase 6, regulatory subunit 3)
- Thsd4 (thrombospondin, type I, domain containing 4)
- Rnf11 (ring finger protein 11)
- Ark2c (arkadia (RNF111) C-terminal like ring finger ubiquitin ligase 2C)
- Mex3a (mex3 RNA binding family member A)
- Ttc21b (tetratricopeptide repeat domain 21B)
- Secisbp2l (SECIS binding protein 2-like)
- Adamts9 (ADAM metallopeptidase with thrombospondin type 1 motif 9)
- Lrtm1 (leucine-rich repeats and transmembrane domains 1)
- Rbm47 (RNA binding motif protein 47)
- Dkc1 (dyskeratosis congenita 1, dyskerin)
- Ube2e3 (ubiquitin-conjugating enzyme E2E 3)
- Trnt1 (tRNA nucleotidyl transferase, CCA-adding, 1)
- Sephs1 (selenophosphate synthetase 1)
- Jmy (junction-mediating and regulatory protein)
- 1110032F04Rik (RIKEN cDNA 1110032F04 gene)
- Plxnb1 (plexin B1)
- Dcun1d1 (defective in cullin neddylation 1 domain containing 1)
- Lpin1 (lipin 1)
- Zbtb20 (zinc finger and BTB domain containing 20)
- Pank3 (pantothenate kinase 3)

Predicted targets whose best site is 7mer-m8 (76):
- Strn3 (striatin, calmodulin binding protein 3)
- Fgf10 (fibroblast growth factor 10)
- Irag1 (inositol 1,4,5-triphosphate receptor associated 1)
- Tmem115 (transmembrane protein 115)
- Chtf8 (CTF8, chromosome transmission fidelity factor 8)
- Otp (orthopedia homeobox)
- Purb (purine rich element binding protein B)
- Plp1 (proteolipid protein (myelin) 1)
- Gm4861 (predicted gene 4861)
- Vamp4 (vesicle-associated membrane protein 4)
- Fgf6 (fibroblast growth factor 6)
- Dvl3 (dishevelled segment polarity protein 3)
- Nr2c1 (nuclear receptor subfamily 2, group C, member 1)
- Tmem132e (transmembrane protein 132E)
- Daglb (diacylglycerol lipase, beta)
- Adhfe1 (alcohol dehydrogenase, iron containing, 1)
- Prox1 (prospero homeobox 1)
- Mtx2 (metaxin 2)
- Prr9 (proline rich 9)
- Tmem167 (transmembrane protein 167)
- Sema3a (sema domain, immunoglobulin domain (Ig), short basic domain, secreted, (semaphorin) 3A)
- Pak3 (p21 (RAC1) activated kinase 3)
- Trps1 (transcriptional repressor GATA binding 1)
- Ythdf3 (YTH N6-methyladenosine RNA binding protein 3)
- Zfand1 (zinc finger, AN1-type domain 1)
- Xpo7 (exportin 7)
- Prr11 (proline rich 11)
- Erbb4 (erb-b2 receptor tyrosine kinase 4)
- Ap5m1 (adaptor-related protein complex 5, mu 1 subunit)
- Cbfa2t3 (CBFA2/RUNX1 translocation partner 3)
- Rc3h1 (RING CCCH (C3H) domains 1)
- Lhx4 (LIM homeobox protein 4)
- Usp15 (ubiquitin specific peptidase 15)
- B3gat2 (beta-1,3-glucuronyltransferase 2)
- Lenep (lens epithelial protein)
- Cul3 (cullin 3)
- Psmd4 (proteasome (prosome, macropain) 26S subunit, non-ATPase, 4)
- Esr2 (estrogen receptor 2 (beta))
- Swt1 (SWT1 RNA endoribonuclease homolog (S. cerevisiae))
- Adcy8 (adenylate cyclase 8)
- Flad1 (flavin adenine dinucleotide synthetase 1)
- Lurap1 (leucine rich adaptor protein 1)
- Mier3 (MIER family member 3)
- Mrps18c (mitochondrial ribosomal protein S18C)
- Npepps (aminopeptidase puromycin sensitive)
- Eif2s2 (eukaryotic translation initiation factor 2 subunit 2 beta)
- Ptprd (protein tyrosine phosphatase receptor type D)
- Sell (selectin, lymphocyte)
- Dennd6a (DENN domain containing 6A)
- Oprl1 (opioid receptor-like 1)
- Rims4 (regulating synaptic membrane exocytosis 4)
- Olig3 (oligodendrocyte transcription factor 3)
- Umad1 (UMAP1-MVP12 associated (UMA) domain containing 1)
- Mypn (myopalladin)
- Arhgef12 (Rho guanine nucleotide exchange factor 12)
- Zc3h4 (zinc finger CCCH-type containing 4)
- Parg (poly (ADP-ribose) glycohydrolase)
- Nlgn2 (neuroligin 2)
- Creb1 (cAMP responsive element binding protein 1)
- Gria3 (glutamate receptor, ionotropic, AMPA3 (alpha 3))
- Sp9 (trans-acting transcription factor 9)
- P3h2 (prolyl 3-hydroxylase 2)
- Rbm46 (RNA binding motif protein 46)
- Lig3 (ligase III, DNA, ATP-dependent)
- Sorbs2 (sorbin and SH3 domain containing 2)
- Lrp6 (low density lipoprotein receptor-related protein 6)
- Tcea1 (transcription elongation factor A (SII) 1)
- Traf3 (TNF receptor-associated factor 3)
- Klhl12 (kelch-like 12)
- Smg1 (SMG1 nonsense mediated mRNA decay associated PI3K related kinase)
- Dnajc11 (DnaJ heat shock protein family (Hsp40) member C11)
- Edem1 (ER degradation enhancer, mannosidase alpha-like 1)
- Eif3a (eukaryotic translation initiation factor 3, subunit A)
- Sema4f (sema domain, immunoglobulin domain (Ig), TM domain, and short cytoplasmic domain)
- Kdm5c (lysine demethylase 5C)
- Luc7l3 (LUC7-like 3 (S. cerevisiae))

Predicted targets whose best site is 8mer (38):
Adra1d, Aldh6a1, Arhgap31, Bfar, Cc2d1b, Ces2a, Chsy1, Cpeb4, Dll1, Dpp8, Fam163b, Gpr180, Gpr63, Jdp2, Kcns2, Lcp1, Ncbp3, Nhlh1, Nol4, Ogfrl1, Pggt1b, Pik3c2b, Pikfyve, Plagl2, Ppp1r12a,
Prkca, Rapgef6, Rbm27, S100pbp, Slc17a7, Slf1, Sms, Spop, Sys1, Tlcd5, Tmem174, Zfp42, Zfp644
